Organism: Homo sapiens
Source: Rat Genome Database disease ontology annotations
Evidence codes: EXP inferred from experiment; IAGP association of genotype and phenotype

Genes annotated directly (1):
- MSX1 (msh homeobox 1): EXP from CTD; IAGP from ClinVar; IAGP from OMIM; 2 more

Disease: orofacial cleft 5
An orofacial cleft that has material basis in mutation in the MSX1 gene on chromosome 4p16.
Identifier: DOID:0080399
Synonyms: nonsyndromic cleft lip with or without cleft palate 5; OFC5
Parent terms: is a orofacial cleft
